Organism: Rattus norvegicus
Source: Gene Ontology annotations
Aspect: molecular function
Evidence codes: IBA biological aspect of ancestor; IDA direct assay; IEA electronic annotation; ISO sequence orthology; ISS sequence or structural similarity; NAS non-traceable author statement; TAS traceable author statement

Genes annotated directly (31):
- Eif2b1: contributes to, ISS; ISO | enables, IDA PMID:3818593; IDA PMID:9798914
- Eif2b2: contributes to, ISS; ISO | enables, IBA
- Eif2b3: contributes to, ISS; ISO | enables, IBA
- Eif2b4: contributes to, ISS; ISO | enables, NAS PMID:9582312; IBA
- Eif2b5: contributes to, ISS; IEA; ISO | enables, IBA
- Eif2d: enables, IEA; ISS; IBA; ISO
- Eif2s1: enables, IEA; ISS; IBA; ISO
- Eif2s3: enables, IBA; ISO
- Eif2s3y: enables, IBA
- Eif3a: contributes to, ISS; IBA; IEA; ISO | enables, IEA
- Eif3b: contributes to, ISS; IBA; ISO | enables, IEA; ISO
- Eif3c: contributes to, ISS; IBA; ISO | enables, IEA; ISO
- Eif3d: contributes to, ISS; IBA; IEA; ISO | enables, IEA
- Eif3e: contributes to, ISS; IBA; ISO | enables, IEA
- Eif3el1: contributes to, IBA | enables, IEA
- Eif3f: contributes to, IBA; IEA; ISO | enables, IEA
- Eif3g: contributes to, ISS; ISO | enables, IEA; IBA
- Eif3h: contributes to, ISS; IBA; ISO | enables, IEA
- Eif3i: contributes to, ISO | enables, IEA; ISS; IBA; ISO
- Eif3k: contributes to, IBA; ISO | enables, IEA
- Eif3l: contributes to, IBA; ISO | enables, IEA
- Eif3m: contributes to, IBA; IEA; ISO | enables, IEA
- Eif4a1: enables, ISO
- Eif4e: enables, TAS PMID:11311550; IEA; ISS; IBA; 1 more
- Eif4g1: enables, ISO
- Eif4g3: enables, ISO
- Eif5: enables, IDA PMID:8464924; IEA; IBA
- Eif5b: enables, IBA; ISO
- Mcts1 (MCTS1, re-initiation and release factor): enables, ISS; IBA; ISO
- Mtif2: enables, TAS PMID:12932832; IEA; ISO
- Rps24 (ribosomal protein S24): contributes to, NAS PMID:2335205

Genes annotated directly: enables, IEA (12):
- Dcdc2b (doublecortin domain containing 2B)
- Denr (density regulated reinitiation and release factor)
- Eif1ad
- Eif1ax
- Eif3j
- Eif4e2
- Eif4e3
- Eif4g2l1
- Eif6
- LOC102551744
- LOC120094208
- LOC134485539

Genes annotated directly: enables, IEA; ISO (4):
- Eif2s2
- Eif2a
- Eif1
- Eif4g2

Genes annotated directly: enables, IEA; IBA (4):
Eif4e1b, Eif1b, Mtif3, Eif1a

GO term: translation initiation factor activity
Functions in the initiation of ribosome-mediated translation of mRNA into a polypeptide.
Identifier: GO:0003743
Parent terms: is a translation factor activity
Child terms with annotated genes: cap-dependent translation initiation factor activity (1); IRES-mediated translation initiation factor activity (1)
